Organism: Arabidopsis thaliana
Source: Gene Ontology annotations
Aspect: molecular function
Evidence codes: IBA biological aspect of ancestor; IDA direct assay

Genes annotated directly (3):
- AT4G20100 (PQ-loop repeat family protein / transmembrane family protein): enables, IBA
- AAP5 (amino acid permease 5): enables, IDA PMID:12148530; IBA
- AAP3 (amino acid permease 3): enables, IBA

Further genes annotated to more specific terms (7):
LHT1, BAC2, CAT4, AAT1, MBAC1, BAT1, CAT5

GO term: basic amino acid transmembrane transporter activity
Enables the transfer of basic amino acids from one side of a membrane to the other. Basic amino acids have side chains with a positive charge at pH 7.3.
Identifier: GO:0015174
Synonyms: basic amino acid permease activity
Parent terms: is a amino acid transmembrane transporter activity
Child terms with annotated genes: L-histidine transmembrane transporter activity (5); L-lysine transmembrane transporter activity (6); L-arginine transmembrane transporter activity (3)
